Gene set: Histone Ubiquitylation
Species: Homo sapiens
Database: Enrichr library Elsevier Pathway Collection
Set type: genes taking part in a curated pathway
Resource: http://www.transgene.ru/disease-pathways/

Genes (10):
BMI1, BRCA1, CDC73, CTR9, DZIP3, LEO1, PAF1, RING1, RNF2, RNF20
